Organism: Homo sapiens
Source: Enrichr library Virus-Host PPI P-HIPSTer 2020
Set type: human proteins that interact, or are predicted to interact, with a virus or viral protein
Resource: http://phipster.org/

Genes (9):
- AHCY (adenosylhomocysteinase)
- GLRX (glutaredoxin)
- GRB2 (growth factor receptor bound protein 2)
- SRC (SRC proto-oncogene, non-receptor tyrosine kinase)
- STAT1 (signal transducer and activator of transcription 1)
- STAT3 (signal transducer and activator of transcription 3)
- SUMO2 (small ubiquitin like modifier 2)
- VARS1 (valyl-tRNA synthetase 1)
- VCP (valosin containing protein)

Gene list: Horsepox virus HSPV070 (glutaredoxin; Provisional)
